# mismatch repair

Organism: Saccharomyces cerevisiae S288C
Source: Gene Ontology annotations
Aspect: biological process
Evidence codes: IBA biological aspect of ancestor; IDA direct assay; IEA electronic annotation; IGI genetic interaction; IMP mutant phenotype; IPI physical interaction; NAS non-traceable author statement; TAS traceable author statement

A system for the correction of errors in which an incorrect base, which cannot form hydrogen bonds with the corresponding base in the parent strand, is incorporated into the daughter strand. The mismatch repair system promotes genomic fidelity by repairing base-base mismatches, insertion-deletion loops and heterologies generated during DNA replication and recombination.

Genes annotated directly (21):
- POL30 (proliferating cell nuclear antigen): involved in, IMP PMID:8858149; IPI with MSH2 PMID:8858149; IGI with MLH1 PMID:8910404; IGI with PMS1 PMID:8910404; 3 more
- PMS1 (ATP-binding mismatch repair protein): involved in, IMP PMID:2685551; IEA; IBA
- MSH3 (mismatch repair protein MSH3): involved in, IMP PMID:8510668; IDA PMID:8600025; IMP PMID:9520271; IEA; 1 more
- MSH6 (mismatch repair ATPase MSH6): involved in, IDA PMID:11237611; IMP PMID:2685551; IMP PMID:8600025; IMP PMID:9520271; 2 more
- POL31 (DNA-directed DNA polymerase delta subunit POL31): involved in, TAS PMID:10072354
- RFC2 (replication factor C subunit 2): involved in, TAS PMID:10072354
- MSH1 (mismatch repair ATPase MSH1): involved in, IMP PMID:15611870; IEA
- MLH1 (mismatch repair ATPase MLH1): involved in, IMP PMID:2685551; IEA; IBA
- MLH3 (mismatch repair protein MLH3): involved in, IMP PMID:10679328; IMP PMID:9770499; IEA; IBA
- RFC3 (replication factor C subunit 3): involved in, TAS PMID:10072354
- MSH2 (mismatch repair ATPase MSH2): involved in, IMP PMID:10523644; IDA PMID:8600025; IMP PMID:8600025; IMP PMID:9520271; 2 more
- RAD34 (Rad34p): involved in, IBA
- RAD4 (Rad4p): involved in, IBA
- EXO1 (Rad2 family nuclease EXO1): involved in, IMP PMID:11438669
- RNH202 (Rnh202p): involved in, NAS PMID:22004424
- RFC1 (replication factor C subunit 1): involved in, IGI with POL30 PMID:9504910
- MLH2 (mismatch repair protein MLH2): involved in, IMP PMID:10679328; IEA; IBA
- RNH201 (ribonuclease H2 catalytic subunit RNH201): involved in, NAS PMID:22004424
- HSM3 (Hsm3p): involved in, IMP PMID:10681183
- MSH5 (MutS family protein MSH5): involved in, IEA
- RNH203 (Rnh203p): involved in, NAS PMID:22004424

Complexes and other annotated entities (4):
- DNA mismatch repair MutSalpha complex: involved in, IMP PMID:8600025
- DNA mismatch repair MutSbeta complex: involved in, IDA PMID:8600025
- MutLalpha endonuclease complex: involved in, IDA PMID:39704127
- RNase H2 complex: involved in, NAS PMID:22004424

Further genes annotated to more specific terms (2):
- RAD1 (ssDNA endodeoxyribonuclease RAD1)
- RAD10 (DNA repair protein RAD10)

Identifier: GO:0006298
Synonyms: MMR
Parent terms: is a DNA repair
Child terms with annotated genes: meiotic mismatch repair (10); mismatch repair involved in maintenance of fidelity involved in DNA-dependent DNA replication (1)
